Phenotype: normal protein localization to actin cable
Species: Schizosaccharomyces pombe
Database: PomBase single-locus phenotype annotations
Description: A cell phenotype observed in the vegetative growth phase of the life cycle in which the localization of a protein to actin cables is normal (i.e. indistinguishable from wild type). Actin cables are parallel actin filament bundles nucleated by formin, and are the most common form of actin filament bundles found in yeasts.
Identifier: FYPO:0006189
Synonyms: normal protein localisation to actin cable; normal protein localization to actin cable during vegetative growth; normal protein localization to formin-nucleated actin cable
Parent terms: is a normal protein localization during vegetative growth

Genes whose perturbation gives this phenotype (1):
- nda2 (tubulin alpha 1): nda2-KM52 (unknown, Not assayed or wild type, microscopy) PMID:17452625
